# PLEC

Organism: Homo sapiens
Source: Enrichr library BioPlex 2017
Set type: proteins that physically interact with the named protein or belong to its complex
Resource: http://bioplex.hms.harvard.edu/

Genes (11):
- C6orf141 (chromosome 6 open reading frame 141)
- CCDC68 (coiled-coil domain containing 68)
- DDX19B (DEAD-box helicase 19B)
- GFOD1 (Gfo/Idh/MocA-like oxidoreductase domain containing 1)
- GSDME (gasdermin E)
- MLF1 (myeloid leukemia factor 1)
- NEFM (neurofilament medium chain)
- RAPGEF5 (Rap guanine nucleotide exchange factor 5)
- SOCS6 (suppressor of cytokine signaling 6)
- TFDP3 (transcription factor Dp family member 3)
- TKT (transketolase)
